Organism: Homo sapiens
Source: ChEA3 tissue library, urinary
Content: genes co-expressed with the factor in samples of this tissue

Co-expressed genes (300):
NUDCD1 DNMT3B GPR176 POLR3G IGF2BP3 HPS3 GPR19 ANOS1 LRAT RP11-277E18.2 POU5F1 USP44 NANOGP8 GUCA1A LRP8 OPTC L1TD1 HSPE1-MOB4 BUB1B CTD-2537I9.19 TERF1 NLN RAD54B GTF2E1 UCMA
VRTN LIN28A ZFP42 RP11-640N20.6 CNMD RP11-359E7.3 NLGN4X MCU CTD-2561J22.3 HSP90AB1 FGFBP3 ZSCAN10 DPYSL3 GRPR SLC7A3 ELOVL5 CACNG7 NR6A1 DPPA5 C13orf42 C1orf94 UNC13A ELOVL6 GABRA5 CYP2A13
RPL39L MEIOB STK26 PHC1 C18orf54 MICB PIMREG SKA3 TRIM71 TEX13B CRIPTO LHFPL1 RP11-320A16.1 RRAS2 LRRN1 ECT2 CCDC63 DPPA4 HJURP EIF2AK4 SEPHS1 RP11-240B13.2 CDCA7L CPNE9 RUMY1
SOX2 RUMY3 ENO2 HCN4 TDP1 PMEL CYP2S1 RP5-1155K23.4 FAM131B PLA2G3 OR52N2 FEZF1 HES3 AP1S2 CCNB2 CFAP95 CENPVL1 RP11-141O19.1 SYNDIG1L GET1P1 KNSTRN LRRK1 PTPRZ1 RMI2 GALNT7
HLA-DPA3 MMD MSL3B CASK OXCT2 AASS GPR156 FOXH1 RNASEH1P1 PKIB ARHGAP11A ANO10 RIT2 GLS2 RP11-372E1.7 TUNAR RHEBL1 KRTAP13-4 MELK IGSF1 RP11-381E24.1 PLPPR5 TNFRSF8 RP11-547M24.1 DEPDC1B
RMI1 KIF3C APOBEC3B ADD2 VN1R46P ANLN FOXA3 GPR139 MSANTD3-TMEFF1 OR52A1 SACK1D CUZD1 ACAT2 OTX2 RNF4 DLGAP5 C19orf84 AURKA PDCL2 SLC2A3 TMEM151B DNA2 MYBL1 PUS7 ZNF311
ECEL1P2 MSH2 DCAF13 MEGF10 RP11-350D17.3 UGP2 RUMY2 CRYBA4 GABRB3 CRABP1 KIF2C NKAIN1 RP11-486M3.3 TMEM132B RIMS3 HHLA1 HTR1A GNA12 IGFBPL1 YWHAG DDIAS WDHD1 CCNJL HNRNPA1 LRRC20
TRIM36 RECQL BCAT1 PDIA4 SLC29A1 CCNA2 CLDN12 CHGA VCL WDFY1 PLAA METAP1 RP11-478C6.5 KCNS1 GH2 NDUFAF7 MOB4 PTTG1 GYG2 DBF4 KCNS3 GPC4 OIP5 PCID2 PAWR
ATG16L1 GARIN1B MATN3 BUB1 C1GALT1 CEP20 LPCAT1 RFC4 TRIM37 TGIF1 AMMECR1 AGPAT5 GCNT2 CDCA2 WDR75 CTPS2 DAZL CCNB1 ACTL6A RP11-114H24.2 DSCC1 PRDM14 SLC16A3 CENPH CCDC177
GAS2L3 PCSK9 TPX2 TAFA3 ERLIN1 NUP54 TTI1 GRID2 TMEM121B CNKSR2 CKS1B TNFSF11 PABPC1L2B ABRACL BFAR POC1A JPT2 SLC16A1 CHEK2 ZWILCH CRYGEP M1AP CTD-2207O23.12 FRMD5 KIF18A
GJC1 CORO1C SND1 KIF20A APELA OR52N4 CLDN6 RPL7P20 PROKR1 ABHD12B TAFA4 GRIA4 LAPTM4B ATP5MC1P4 PSRC1 RUMY4 RAD51 CDC25C CENPA CDK7 HMSD PSMD5 KPNA2 PSMD2 CDKN3
NUDT15 HAPLN4 INHBE AKAP14 HYCC1 CRYGB ITGA3 PPM1J NAP1L3 RP5-850E9.3 CDCA8 LINGO2 FGD6 PSMD1 TNPO3 CEBPZ CEP55 PSMD14 PPIAP14 TRIM25 PLEKHA8 NUP93 SALL2 MIS18BP1 RP11-420K14.3

Transcription factor: NFE2L3 (NFE2 like bZIP transcription factor 3)
